NADPH dehydrogenase activity
Candida tropicalis MYA-3404, Gene Ontology annotations

Catalysis of the reaction: NADPH + H+ + acceptor = NADP+ + reduced acceptor.

Identifier: GO:0003959
Parent terms: is a oxidoreductase activity, acting on NAD(P)H
Aspect: molecular function
Evidence codes: IEA electronic annotation

Genes annotated directly (1):
- EBP1 (Ebp1p): enables, IEA
